GO term: Golgi vesicle transport
Species: Sus scrofa
Database: Gene Ontology annotations
Description: The directed movement of substances into, out of or within the Golgi apparatus, mediated by vesicles.
Identifier: GO:0048193
Parent terms: is a vesicle-mediated transport
Child terms with annotated genes: endoplasmic reticulum to Golgi vesicle-mediated transport (97); retrograde vesicle-mediated transport, Golgi to endoplasmic reticulum (35); intra-Golgi vesicle-mediated transport (24); post-Golgi vesicle-mediated transport (71); early endosome to Golgi transport (9); late endosome to Golgi transport (3); COPI-coated vesicle budding (6); Golgi vesicle budding (6); Golgi vesicle fusion to target membrane (2); vesicle fusion with Golgi apparatus (6); recycling endosome to Golgi transport (1)
Aspect: biological process
Evidence codes: IBA biological aspect of ancestor; IEA electronic annotation

Genes annotated directly (3):
- SPIRE2 (spire type actin nucleation factor 2): involved in, IBA
- VPS51 (VPS51 subunit of GARP complex): involved in, IBA
- SPIRE1 (spire type actin nucleation factor 1): involved in, IBA

Genes annotated directly: involved in, IEA (14):
- TRAPPC3 (trafficking protein particle complex subunit 3)
- STX5 (syntaxin 5)
- TRAPPC6B (trafficking protein particle complex subunit 6B)
- TRAPPC6A (trafficking protein particle complex subunit 6A)
- STX6 (syntaxin 6)
- TRAPPC3L (trafficking protein particle complex subunit 3L)
- CCDC91 (coiled-coil domain containing 91)
- TRAPPC10 (trafficking protein particle complex subunit 10)
- STX10 (syntaxin 10)
- USO1 (USO1 vesicle transport factor)
- GOLGA5 (golgin A5)
- TRAPPC5 (trafficking protein particle complex subunit 5)
- CYTH3 (cytohesin 3)
- TMED10 (transmembrane p24 trafficking protein 10)

Further genes annotated to more specific terms (203):
A0A4X1VAJ5, A0A5G2QET8, A0A5G2QZ07, A0A8W4F9H1, ACBD3, ANK1, ANK3, ANKFY1, AP1AR, AP1G1, AP1M1, AP1M2, AP2M1, AP3D1, AP3M1, AP3S1, AP3S2, AP4M1, ARCN1, ARF1, ARF4, ARF5, ARFGAP2, ARFGEF2, ARFRP1,
ARL3, ATP9A, BCAP29, BCAP31, BET1, BICD2, BLZF1, BNIP1, CCDC22, CCDC93, CD81, CEP19, CIDEB, CLN3, CNIH4, COG1, COG2, COG3, COG4, COG5, COG6, COG8, COMMD1, COPA, COPB1,
COPB2, COPE, COPG1, COPG2, COPZ1, COPZ2, CREB3L2, CUL3, DAW1, DOP1A, DOP1B, EPS15, ERGIC1, ERGIC2, ERGIC3, EXOC1, EXOC2, EXOC4, EXOC6, EXOC6B, EXOC8, GAK, GBF1, GCC2, GGA1,
GGA2, GGA3, GOLGA4, GOLGA7, GOLPH3L, GOLT1A, GOLT1B, GOSR1, GOSR2, HTT, IER3IP1, IGF2R, KDELR1, KDELR2, KLHL12, KLHL20, KRT18, LAMP1, LAPTM5, LLGL2, LMAN1, LMAN1L, LMAN2, LMAN2L, LOC100524609,
LRRK2, M6PR, MAPK15, MIA2, MIA3, MPPE1, MYO18A, MYO1B, MYO5A, NBAS, NKD2, NSF, OPTN, PHAF1, PLPP3, PREB, PREPL, PSMD14, RAB11FIP3, RAB13, RAB14, RAB1A, RAB26, RAB33B, RAB34,
RAB43, RAB7B, RAB8A, RABEP1, RABGGTA, RABIF, RANGRF, RBSN, RINT1, RP2, SAR1A, SAR1B, SCAP, SCYL1, SEC13, SEC16A, SEC16B, SEC22A, SEC22B, SEC22C, SEC23A, SEC23B, SEC23IP, SEC24A, SEC24B,
SEC24C, SEC24D, SEC31A, SEC31B, SGSM2, SNX1, SNX8, SPAST, SPTBN1, STX17, STX18, STXBP5, STXBP5L, SURF4, SYS1, TBC1D20, TEX261, TFG, TMED1, TMED11, TMED2, TMED3, TMED4, TMED5, TMED6,
TMED7, TMED9, TMEM115, TMF1, TRAPPC11, TRAPPC12, TRAPPC2, TRAPPC2L, TRAPPC4, TRAPPC9, TRIP11, USE1, UVRAG, VAMP5, VAMP7, VAPB, VPS35L, VTI1A, VTI1B, WHAMM, YIF1A, YIF1B, YIPF4, YIPF5, YIPF6,
YIPF7, YKT6, ZW10
